Organism: Homo sapiens
Source: CellMarker 2.0
Tissue: Undefined
Condition: Undefined

Marker genes (5):
- CD3: experiment (PMID 31700674)
- LAYN (layilin): experiment (PMID 31262773)
- PDCD1 (programmed cell death 1): reported as PD-1; review (PMID 34729299)
- PHLDA1 (pleckstrin homology like domain family A member 1): experiment (PMID 31262773)
- SNAP47 (synaptosome associated protein 47): experiment (PMID 31262773)

Cell type: T cell, Undefined, Undefined
Cell Ontology: CL:0000084
Papers: Recharacterizing Tumor-Infiltrating Lymphocytes by Single-Cell RNA Sequencing. Cancer immunology research 2019 (PMID 31262773) | Microfluidics-assisted multiplexed biomarker detection for in situ mapping of immune cells in tumor sections. Microsystems & nanoengineering 2019 (PMID 31700674) | Alterations of DNA damage response pathway: Biomarker and therapeutic strategy for cancer immunotherapy. Acta pharmaceutica Sinica. B 2021 (PMID 34729299)
